GO term: regulation of mitotic cell cycle spindle assembly checkpoint
Species: Sus scrofa
Database: Gene Ontology annotations
Description: Any process that modulates the rate, frequency, or extent of the mitotic cell cycle spindle assembly checkpoint, a cell cycle checkpoint that delays the metaphase/anaphase transition of a mitotic nuclear division until the spindle is correctly assembled and chromosomes are attached to the spindle.
Identifier: GO:0090266
Parent terms: is a regulation of mitotic nuclear division; is a regulation of mitotic sister chromatid separation; is a regulation of mitotic metaphase/anaphase transition; is a regulation of mitotic sister chromatid segregation; is a regulation of mitotic spindle checkpoint
Regulates: regulates mitotic spindle assembly checkpoint signaling
Child terms with annotated genes: positive regulation of mitotic cell cycle spindle assembly checkpoint (6); negative regulation of mitotic spindle assembly checkpoint signaling (3)
Aspect: biological process
Evidence codes: IBA biological aspect of ancestor; IEA electronic annotation

Genes annotated directly (4):
- ANAPC15 (anaphase promoting complex subunit 15): involved in, IEA; IBA
- CDK5RAP2 (CDK5 regulatory subunit associated protein 2): involved in, IEA
- PRP4K (pre-mRNA processing factor kinase PRP4K): involved in, IEA
- USP44 (ubiquitin specific peptidase 44): involved in, IEA

Genes annotated directly: involved in, IBA (6):
LOC100739557, LOC110255326, LOC100520426, LOC100626661, LOC110255302, LOC100625764

Further genes annotated to more specific terms (9):
XRCC3, MAD2L1BP, SKA1, DYNC1LI1, SKA3, NDC80, MAD1L1, GEN1, MAD2L1
